Relations of Homo sapiens SMLR1 in curated interaction databases, through Pathway Commons

SMLR1 interacts with BSCL2 (IntAct/BioGRID) [PMID 25416956].